Organism: Homo sapiens
Source: miEAA, miRPathDB GO Biological process mature

microRNAs (33):
- hsa-miR-200c-3p
- hsa-miR-6836-5p
- hsa-miR-29a-3p
- hsa-miR-200a-3p
- hsa-miR-144-3p
- hsa-miR-200b-3p
- hsa-miR-604
- hsa-miR-153-3p
- hsa-miR-135a-5p
- hsa-miR-101-3p
- hsa-miR-429
- hsa-miR-203a-3p
- hsa-miR-214-3p
- hsa-miR-29c-3p
- hsa-miR-223-3p
- hsa-miR-218-5p
- hsa-miR-96-5p
- hsa-miR-205-5p
- hsa-miR-34a-5p
- hsa-miR-1-3p
- hsa-miR-494-3p
- hsa-miR-6132
- hsa-miR-126-3p
- hsa-miR-21-5p
- hsa-miR-9-5p
- hsa-miR-34c-5p
- hsa-miR-29b-3p
- hsa-miR-128-1-5p
- hsa-miR-4799-5p
- hsa-miR-185-5p
- hsa-miR-222-3p
- hsa-miR-125a-5p
- hsa-miR-146a-5p

microRNA set: positive regulation of neurogenesis
